Transcription factor: ZNF540 (zinc finger protein 540)
Species: Homo sapiens
Database: ChEA3 tissue library, adipose
Content: genes co-expressed with the factor in samples of this tissue

Co-expressed genes (300):
MFSD8, TRMT13, FBXO3, TIA1, PCMTD2, ZNF204P, MTERF2, TTC14, RNF146, CRBN, CLK1, ARGLU1, PHF10, CEPT1, ZRANB2, ZNF181, ZNF10, ZNF84, METTL14, ZNF224, SLC25A27, PCMTD1, ZMAT1, NR2C1, ZDHHC17,
TMEM168, CGGBP1, GOLGA8J, LUC7L3, DCUN1D4, CREBZF, CD46, ZNF449, CASD1, SEPSECS, SRSF11, ORMDL1, POLI, ZNF83, THOC1, ATG14, SACM1L, OXR1, CRYGS, ABHD3, TUBE1, ZBTB14, SNRNP48, USPL1, ANKRD49,
ZNF24, ABCA11P, PNISR, LRRC39, RBM26, SCP2, CEP57, PLEKHF2, RP11-278C7.1, GABPA, CEP120, CCNT2, CBR4, ANAPC4, GPBP1, ST13, CLDND1, ZFAND1, ERCC5, RNF170, FANCL, CCDC121, UBA2, RCBTB2, MBTD1,
KLHDC1, TTC33, PPWD1, SAXO6, LMBRD1, ANKRD46, TTC32, LPAR6, CCDC39, HP1BP3, LBR, ZBTB26, SF3B1, RSRP1, ZNF25, NHLRC3, GNRH1, THAP12, C11orf58, GOLGA8N, CREBL2, N4BP2L1, ANKRD10, TAF9B, ZSCAN9,
SERINC1, DORIP1, CCDC50, FPGT, CMPK1, CCDC82, FRA10AC1, TMEM50B, ZMYND11, NIPSNAP3B, TRIM60P18, DMTF1, HARS2, PLPBP, PAXBP1, PJVK, ZNF700, DDX17, IKZF5, CAT, ZBTB1, CTC-559E9.6, ZNF211, HMGB1, HBP1,
DPY19L2, CPSF6, RPL22, PEX1, ODR4, DDHD2, LEPROT, ANKRD29, AMY2B, GATAD1, OGA, SS18L1, IMPG1, KAT2B, ANAPC16, RIMKLB, CD164, PRKAR2B, UPF3B, FBXL3, AKAP7, STX7, MAGOH2P, TAPT1, ZNF182,
ZNF33A, GPBP1L1, IST1, MARCHF7, ZNF682, IQCB1, ITM2B, RAB33B, COA5, ERMARD, AC069282.6, RWDD3, PNRC2, ZBTB33, RP11-488L18.4, PPP6C, SLU7, ENPP4, YTHDC1, RNF13, GIMAP2, RNPC3, BDH2, EMC2, ACTR6,
NEK3, SLC35A1, CCNG2, SAP30L, ZBED8, PRP4K, RRN3P1, TMEM167B, NDUFA5, LRRCC1, LIG4, RBL2, ZC3H11A, RNFT1, VIP, FGFR1OP2, UFL1, FMO4, RCOR3, DPY19L2P1, TSNAX, SELENOP, MRPS25, GIMAP7, CEP44,
XPA, ATF2, MGST1, PLSCR4, BNIP2, UGP2, FAM8A1, SNX5, TARBP1, HNRNPH1, RABL3, SEC62, KRCC1, CHURC1, CARD8, SLC25A36, DSG2, DCAF8, THUMPD1, KATNBL1, LUC7L2, SENP6, ECM2, CALCOCO2, EIF4E3,
TRAPPC6B, WDR48, FAM107B, GAS2, OGT, KMT5B, PSMC6, NR1D2, PALMD, CCDC68, SYPL1, KHDC4, SLC26A7, ABCA5, ZSCAN16, CEBPG, TRMT1L, LRRIQ3, WSB1, ZNF441, SH3YL1, TBC1D15, REV1, ADGRL4, TENT2,
AFTPH, TTF1, DYNC1LI2, IGIP, RFXAP, MTF2, CSDE1, GKAP1, NUDT12, AP1S2, RBM39, IFNGR1, U2SURP, GPR160, NAPEPLD, LETMD1, ZDHHC6, VAMP4, TSPAN12, SENP7, STX16, OCIAD1, NAB1, ZMYM6, ZNF266,
MYCT1, DDX42, UBXN4, TLCD4-RWDD3, MDFIC, SRSF5, MT-CYB, GPRASP1, HSDL1, PHF11, SRP9, HNMT, RP11-517P14.7, OPTN, CDRT4, CERT1, SLC46A3, TDRP, PRPF38B, ANGEL2, STX12, NBN, PPP4R3B, VCPKMT, CRYZL1
